# absent male inguinal canal

Organism: Mus musculus
Source: Mouse Genome Informatics, Mammalian Phenotype annotations of single-gene genotypes

absence of the passage in the lower abdominal wall through which the spermatic cord, nerves and vessels normally pass from the pelvic cavity to the scrotum

Genes whose perturbation gives this phenotype (1):
- Hoxa10 (homeobox A10): Hoxa10<tm1Ipc>/Hoxa10<tm1Ipc> PMID:7667266

Identifier: MP:0009213
Synonyms: absent male abdominal canal; absent male canalis inguinalis; absent male Velpeau canal
Parent terms: is a abnormal male inguinal canal morphology
